Organism: Homo sapiens
Source: Harmonizome dataset InterPro Predicted Protein Domain Annotations
Set type: protein domain
Association: protein-protein domain associations by sequence similarity to domain signatures
Measurement: association by computational motif search

Genes (23):
PDZRN4, SIAH1, TRIM37, TRAF4, FBXO30, PDZRN3, TRAF7, TRAF6, MEP1B, ZFTRAF1, TRAF5, SIAH2, SIAH3, RNF151, TRAF2, RNF41, USP7, SPOP, MEP1A, SPOPL, TRAF3, TRAF1, FBXO40

Set: TRAF-like
Link: https://www.ebi.ac.uk/interpro/entry/IPR008974
